Organism: Homo sapiens
Source: Enrichr library UK Biobank GWAS v1
Set type: genes mapped to variants associated with a trait
Resource: https://www.ukbiobank.ac.uk/tag/gwas/

Genes (12):
AMBRA1 ATP1B1 CBLB KLKB1 NHS NKX2-5 NTMT2 OBP2B PITX2 PRRX1 SLC19A2 ZFHX3

Gene set: Medication warfarin 20003 1140888266 20003 1140888266
